Denys-Drash syndrome
Mus musculus, Alliance of Genome Resources disease annotations

A syndrome that is characterized by the association of diffuse mesangial sclerosis (DMS), male pseudohermaphroditism with a 46,XY karyotype, and nephroblastoma that derives from an abnormality in the WT1 gene (Wilms' tumor suppressor gene).

Identifier: DOID:3764
Synonyms: DDS; Drash syndrome; nephropathy, Wilms tumor, and genital anomalies; pseudohermaphroditism, nephron disorder and Wilms' tumor; Wilms tumor and pseudohermaphroditism; Wilms tumor and pseudo- or true hermaphroditism
Parent terms: is a autosomal dominant disease; is a nephroblastoma; is a syndrome; is a 46, XY Disorders of Sex Development
Evidence codes: IEA electronic annotation; TAS traceable author statement

Associated genes (1):
- Wt1 (WT1 transcription factor): implicated, TAS (Wt1<tm1Mlh>) PMID:18040647; TAS (Wt1<tm1.1Lahe>) PMID:19797313; TAS (Wt1<tm2Hst>) PMID:10077614; 2 more | implicated via orthology, IEA based on WT1 (Hsa)
